Phenotype: arrested axis elongation
Species: Xenopus laevis
Database: Xenbase phenotype annotations
Description: Arrested axis elongation.
Identifier: XPO:0103771
Synonyms: axis elongation arrest; failed axis elongation; failure to complete axis elongation; incomplete axis elongation

Genes whose perturbation gives this phenotype (1):
- asxl3.L (ASXL transcriptional regulator 3 L homeolog): morpholino injection PMID:32132929
